CRD-mediated mRNA stabilization (GO:0070934)
Homo sapiens, miEAA, GO Annotations indirect mature

microRNAs (451):
hsa-let-7a-3p, hsa-let-7a-5p, hsa-let-7b-3p, hsa-let-7b-5p, hsa-let-7c-3p, hsa-let-7c-5p, hsa-let-7d-5p, hsa-let-7e-5p, hsa-let-7f-1-3p, hsa-let-7f-2-3p, hsa-let-7f-5p, hsa-let-7g-5p, hsa-let-7i-5p, hsa-miR-1-3p, hsa-miR-101-3p, hsa-miR-101-5p, hsa-miR-106a-5p, hsa-miR-106b-5p, hsa-miR-10a-5p, hsa-miR-10b-5p, hsa-miR-1185-1-3p, hsa-miR-1185-2-3p, hsa-miR-1185-5p, hsa-miR-1202, hsa-miR-1224-5p,
hsa-miR-1226-3p, hsa-miR-1227-3p, hsa-miR-1229-3p, hsa-miR-1233-5p, hsa-miR-124-3p, hsa-miR-1245b-3p, hsa-miR-1252-3p, hsa-miR-1256, hsa-miR-125a-3p, hsa-miR-125b-5p, hsa-miR-1266-3p, hsa-miR-1267, hsa-miR-1270, hsa-miR-129-5p, hsa-miR-1292-5p, hsa-miR-1295a, hsa-miR-1296-5p, hsa-miR-1301-3p, hsa-miR-1307-3p, hsa-miR-133a-5p, hsa-miR-137-3p, hsa-miR-138-5p, hsa-miR-140-5p, hsa-miR-141-3p, hsa-miR-142-5p,
hsa-miR-144-3p, hsa-miR-146b-5p, hsa-miR-148b-3p, hsa-miR-149-5p, hsa-miR-1537-3p, hsa-miR-1537-5p, hsa-miR-1538, hsa-miR-15a-5p, hsa-miR-15b-5p, hsa-miR-16-1-3p, hsa-miR-16-5p, hsa-miR-17-3p, hsa-miR-17-5p, hsa-miR-181a-5p, hsa-miR-186-5p, hsa-miR-18a-3p, hsa-miR-18a-5p, hsa-miR-18b-3p, hsa-miR-190a-3p, hsa-miR-190a-5p, hsa-miR-190b-5p, hsa-miR-192-5p, hsa-miR-193a-5p, hsa-miR-193b-3p, hsa-miR-195-5p,
hsa-miR-196a-5p, hsa-miR-196b-5p, hsa-miR-197-3p, hsa-miR-198, hsa-miR-19a-3p, hsa-miR-19a-5p, hsa-miR-19b-1-5p, hsa-miR-19b-2-5p, hsa-miR-19b-3p, hsa-miR-200a-5p, hsa-miR-200b-3p, hsa-miR-200b-5p, hsa-miR-200c-3p, hsa-miR-200c-5p, hsa-miR-202-3p, hsa-miR-204-5p, hsa-miR-2054, hsa-miR-208a-5p, hsa-miR-208b-5p, hsa-miR-20a-5p, hsa-miR-20b-5p, hsa-miR-2110, hsa-miR-2113, hsa-miR-2117, hsa-miR-214-5p,
hsa-miR-219b-5p, hsa-miR-221-3p, hsa-miR-221-5p, hsa-miR-222-3p, hsa-miR-2355-5p, hsa-miR-23a-3p, hsa-miR-23b-3p, hsa-miR-2467-3p, hsa-miR-25-3p, hsa-miR-2681-3p, hsa-miR-26a-5p, hsa-miR-26b-5p, hsa-miR-27b-3p, hsa-miR-298, hsa-miR-29a-3p, hsa-miR-30a-3p, hsa-miR-30a-5p, hsa-miR-30c-1-3p, hsa-miR-30c-2-3p, hsa-miR-30c-5p, hsa-miR-30d-3p, hsa-miR-30e-3p, hsa-miR-3121-3p, hsa-miR-3124-3p, hsa-miR-3133,
hsa-miR-3143, hsa-miR-3147, hsa-miR-3150a-3p, hsa-miR-3154, hsa-miR-3163, hsa-miR-3180-5p, hsa-miR-32-5p, hsa-miR-320a-3p, hsa-miR-320b, hsa-miR-320c, hsa-miR-320d, hsa-miR-320e, hsa-miR-326, hsa-miR-329-5p, hsa-miR-331-3p, hsa-miR-335-5p, hsa-miR-340-5p, hsa-miR-34a-3p, hsa-miR-34a-5p, hsa-miR-34c-5p, hsa-miR-3529-5p, hsa-miR-3605-5p, hsa-miR-3611, hsa-miR-3613-3p, hsa-miR-363-3p,
hsa-miR-3646, hsa-miR-3661, hsa-miR-3662, hsa-miR-3668, hsa-miR-367-3p, hsa-miR-367-5p, hsa-miR-3678-3p, hsa-miR-3679-5p, hsa-miR-3684, hsa-miR-3688-3p, hsa-miR-3688-5p, hsa-miR-3692-5p, hsa-miR-374c-5p, hsa-miR-375-3p, hsa-miR-376a-5p, hsa-miR-377-5p, hsa-miR-378a-3p, hsa-miR-378j, hsa-miR-379-5p, hsa-miR-382-5p, hsa-miR-3915, hsa-miR-3924, hsa-miR-3927-3p, hsa-miR-3928-3p, hsa-miR-3935,
hsa-miR-3942-3p, hsa-miR-3945, hsa-miR-3972, hsa-miR-3973, hsa-miR-3978, hsa-miR-409-3p, hsa-miR-410-3p, hsa-miR-412-3p, hsa-miR-423-3p, hsa-miR-423-5p, hsa-miR-425-5p, hsa-miR-4252, hsa-miR-4265, hsa-miR-4277, hsa-miR-4278, hsa-miR-429, hsa-miR-4296, hsa-miR-4307, hsa-miR-432-5p, hsa-miR-4322, hsa-miR-4422, hsa-miR-4425, hsa-miR-4429, hsa-miR-4433a-5p, hsa-miR-4433b-5p,
hsa-miR-4434, hsa-miR-4450, hsa-miR-4451, hsa-miR-4458, hsa-miR-4474-3p, hsa-miR-449c-3p, hsa-miR-4500, hsa-miR-4502, hsa-miR-4504, hsa-miR-450a-2-3p, hsa-miR-4516, hsa-miR-4524b-3p, hsa-miR-4531, hsa-miR-4536-3p, hsa-miR-4537, hsa-miR-4639-5p, hsa-miR-4648, hsa-miR-4650-3p, hsa-miR-4652-3p, hsa-miR-4654, hsa-miR-4663, hsa-miR-4689, hsa-miR-4694-3p, hsa-miR-4703-3p, hsa-miR-4705,
hsa-miR-4716-3p, hsa-miR-4718, hsa-miR-4720-5p, hsa-miR-4728-3p, hsa-miR-4729, hsa-miR-4743-3p, hsa-miR-4745-3p, hsa-miR-4753-3p, hsa-miR-4761-3p, hsa-miR-4763-5p, hsa-miR-4769-5p, hsa-miR-4774-5p, hsa-miR-4782-5p, hsa-miR-4789-3p, hsa-miR-4789-5p, hsa-miR-4794, hsa-miR-4799-3p, hsa-miR-484, hsa-miR-485-5p, hsa-miR-488-5p, hsa-miR-491-5p, hsa-miR-493-3p, hsa-miR-494-3p, hsa-miR-4999-5p, hsa-miR-5006-5p,
hsa-miR-5007-3p, hsa-miR-501-5p, hsa-miR-5010-3p, hsa-miR-5011-5p, hsa-miR-5047, hsa-miR-505-3p, hsa-miR-5094, hsa-miR-510-3p, hsa-miR-5100, hsa-miR-517a-3p, hsa-miR-517b-3p, hsa-miR-517c-3p, hsa-miR-5191, hsa-miR-5195-5p, hsa-miR-519a-3p, hsa-miR-519b-3p, hsa-miR-519c-3p, hsa-miR-519d-3p, hsa-miR-520a-5p, hsa-miR-520g-3p, hsa-miR-520h, hsa-miR-525-5p, hsa-miR-526b-3p, hsa-miR-526b-5p, hsa-miR-539-5p,
hsa-miR-542-3p, hsa-miR-543, hsa-miR-544b, hsa-miR-548a-3p, hsa-miR-548a-5p, hsa-miR-548aa, hsa-miR-548ab, hsa-miR-548ac, hsa-miR-548ad-5p, hsa-miR-548ae-3p, hsa-miR-548ae-5p, hsa-miR-548ah-3p, hsa-miR-548aj-3p, hsa-miR-548ak, hsa-miR-548am-3p, hsa-miR-548am-5p, hsa-miR-548ao-5p, hsa-miR-548ap-3p, hsa-miR-548ap-5p, hsa-miR-548aq-3p, hsa-miR-548aq-5p, hsa-miR-548ar-3p, hsa-miR-548ar-5p, hsa-miR-548as-3p, hsa-miR-548as-5p,
hsa-miR-548at-3p, hsa-miR-548au-5p, hsa-miR-548av-3p, hsa-miR-548ax, hsa-miR-548ay-3p, hsa-miR-548ay-5p, hsa-miR-548az-3p, hsa-miR-548az-5p, hsa-miR-548b-5p, hsa-miR-548bb-3p, hsa-miR-548bb-5p, hsa-miR-548c-3p, hsa-miR-548c-5p, hsa-miR-548d-3p, hsa-miR-548d-5p, hsa-miR-548e-3p, hsa-miR-548f-3p, hsa-miR-548g-3p, hsa-miR-548h-3p, hsa-miR-548h-5p, hsa-miR-548i, hsa-miR-548j-3p, hsa-miR-548j-5p, hsa-miR-548o-5p, hsa-miR-548t-3p,
hsa-miR-548t-5p, hsa-miR-548w, hsa-miR-548x-3p, hsa-miR-548y, hsa-miR-548z, hsa-miR-550a-3p, hsa-miR-551b-5p, hsa-miR-5582-3p, hsa-miR-5588-5p, hsa-miR-559, hsa-miR-561-3p, hsa-miR-5680, hsa-miR-5681b, hsa-miR-5683, hsa-miR-5689, hsa-miR-5692a, hsa-miR-570-3p, hsa-miR-5703, hsa-miR-5706, hsa-miR-577, hsa-miR-578, hsa-miR-584-3p, hsa-miR-585-5p, hsa-miR-589-3p, hsa-miR-597-3p,
hsa-miR-600, hsa-miR-605-5p, hsa-miR-6069, hsa-miR-6075, hsa-miR-6086, hsa-miR-6124, hsa-miR-6131, hsa-miR-615-3p, hsa-miR-617, hsa-miR-620, hsa-miR-625-5p, hsa-miR-630, hsa-miR-631, hsa-miR-642a-3p, hsa-miR-642b-3p, hsa-miR-642b-5p, hsa-miR-6499-3p, hsa-miR-6505-3p, hsa-miR-651-3p, hsa-miR-6514-3p, hsa-miR-655-3p, hsa-miR-655-5p, hsa-miR-656-3p, hsa-miR-664a-5p, hsa-miR-6730-3p,
hsa-miR-6731-5p, hsa-miR-6732-3p, hsa-miR-6732-5p, hsa-miR-6744-5p, hsa-miR-6747-3p, hsa-miR-6759-5p, hsa-miR-6763-5p, hsa-miR-6770-5p, hsa-miR-6778-5p, hsa-miR-6782-3p, hsa-miR-6788-5p, hsa-miR-6793-3p, hsa-miR-6794-5p, hsa-miR-6796-5p, hsa-miR-6798-3p, hsa-miR-6805-5p, hsa-miR-6809-3p, hsa-miR-6810-5p, hsa-miR-6811-3p, hsa-miR-6814-5p, hsa-miR-6826-5p, hsa-miR-6831-3p, hsa-miR-6831-5p, hsa-miR-6832-5p, hsa-miR-6835-3p,
hsa-miR-6839-5p, hsa-miR-6854-5p, hsa-miR-6857-5p, hsa-miR-6858-5p, hsa-miR-6869-5p, hsa-miR-6878-5p, hsa-miR-6884-5p, hsa-miR-6885-3p, hsa-miR-7-1-3p, hsa-miR-7-2-3p, hsa-miR-7-5p, hsa-miR-7108-5p, hsa-miR-7156-3p, hsa-miR-7158-5p, hsa-miR-7159-3p, hsa-miR-7160-3p, hsa-miR-7160-5p, hsa-miR-7162-3p, hsa-miR-744-5p, hsa-miR-760, hsa-miR-7705, hsa-miR-7850-5p, hsa-miR-7852-3p, hsa-miR-7978, hsa-miR-802,
hsa-miR-8063, hsa-miR-8069, hsa-miR-8073, hsa-miR-8077, hsa-miR-8080, hsa-miR-8085, hsa-miR-8088, hsa-miR-8485, hsa-miR-877-3p, hsa-miR-877-5p, hsa-miR-888-3p, hsa-miR-891a-3p, hsa-miR-891b, hsa-miR-892b, hsa-miR-9-5p, hsa-miR-92a-3p, hsa-miR-92b-3p, hsa-miR-93-3p, hsa-miR-93-5p, hsa-miR-935, hsa-miR-936, hsa-miR-942-3p, hsa-miR-96-3p, hsa-miR-98-3p, hsa-miR-98-5p,
hsa-miR-99b-5p
